Organism: Homo sapiens
Source: ChEA3, GTEx co-expression library
Content: the 300 genes whose expression follows the factor's most closely across GTEx samples

Co-expressed genes (300):
PRP4K, DDX39B, MED23, CCNL2, PRPF39, ZNF207, MFSD8, ANKRD49, CREBZF, RBM25, ZNF600, DIDO1, PRPF38B, SRSF11, FNBP4, ANKHD1, KHNYN, MAML1, PNN, ZNF12, PSMA3-AS1, RBM39, KHDC4, OGT, ZMYM6,
WDR11, SF3B1, SETD5, CCNT2, ZC3H11A, ZNF33A, ZNF700, PCGF3, PAN3, HNRNPH1, WDR33, ARGLU1, METTL17, CLK2, PAXBP1, NKTR, MYSM1, ADAT2, PNISR, ZFC3H1, VPS54, NSMCE4A, ERCC5, ANKZF1, TIA1,
TTC17, ZBED5, SRSF1, SRSF2, ZNF662, MDM4, ERI3, SRCAP, ANAPC11, YTHDC2, PINK1, PUM2, ZNF266, SREK1, NUDT3, NAA38, MON2, RAD51-AS1, AKAP9, TIAL1, LTO1, BCLAF1, PIGG, ZNF354B, TBC1D20,
DOK5, ARL2, INO80D, RBM33, NFATC2IP, TRIT1, NONO, ZNF439, POLR2I, ZNF37BP, RBAK, CPSF6, NSUN5P1, FHIP2B, THOC2, GOLGB1, HNRNPA3, NUTF2, ELOB, CHD2, TTC1, RBM5, MRPL28, ORMDL1, DPH7,
ZNF841, AKTIP, SRSF5, RALGAPB, UBE2M, MICOS13, DVL3, IKBKB, VPS36, STOML1, RHOT2, DDX5, POLE4, PFDN1, MOGS, SNTA1, NUMA1, HNRNPDL, PPP4R3A, HNRNPD, SRSF4, CXXC1, PFDN2, PKN2, TARDBP,
AFG3L1P, PCMT1, SEC24C, ILF3, SHISA4, TMEM147-AS1, SRSF6, ZNF37A, ZRANB2, PLXNB2, ACYP2, UROS, GTF3C2, MON1A, DDX17, CDK13, ZNF587, CTDSP2, ZNF740, GGA2, NXF1, ELOC, KDM5C, SRRM2, STX16,
NDUFB6, METTL3, ZKSCAN8, POMP, BRWD3, PPIL2, ZNF33B, ABCC10, MECR, TUBGCP6, PRPF3, DHX15, EMC7, SSH3, HDDC2, CEP95, CELF1, POLR2F, NEDD8, SUSD6, ATG2B, LUC7L3, NDUFA3, CTC1, MEIS1,
LENG8, SNRNP27, ZNF140, CLUHP3, PCF11, PPP6R3, TMEM161B, UHRF2, HABP4, GCSH, ZNF121, BTAF1, CCDC92, CCAR1, ETFRF1, COPS9, GIGYF1, MRNIP, ALG13, HAUS3, SFPQ, CENPC, CMC2, FAM161B, ZNF182,
REV1, SNRNP25, ENTPD4, EMC4, TXNL4A, FBXL17, NDUFA2, HEATR5B, RNF157, SLIRP, PFDN6, UBL5, C1orf50, TMEM259, SUDS3, GALNT12, AGAP6, ZNF558, AKAP17A, SLTM, SNUPN, COG3, KRABD5, AHSA2P, SMARCD2,
CTNND1, LY6G5B, AMN1, HMGN1, TIMM10, GATAD1, RIPK1, INTS6L, DDX42, PURB, KMT2D, SRSF7, FBXW2, ZNF384, UBXN4, IRF3, HGSNAT, GOLGA8A, LYRM7, CEP44, MRAS, PPWD1, TRIM52, ACIN1, CCDC186,
RBM6, KDM4C, ZCCHC8, ANKRA2, QTMAN, ZSCAN16-AS1, FIBP, TNK1, ATF6B, SDHAP1, SMC5, PSMD4, AFDN, FXYD1, PROSER1, SNRNP70, LINC00882, ZNF468, PHIP, RPL17, NGRN, ACOT13, STK32C, PTRHD1, ST3GAL3,
SLC25A33, RPL32P3, SNHG1, MRPL51, MCM3AP-AS1, GADD45GIP1, LCOR, CCNL1, ZCCHC17, ZNF428, LEMD2, RBMX, ZNF767P, ZNF783, FUBP1, NADSYN1, PEX10, PIGL, GTF2H5, OAZ2, SLC30A7, ITSN2, SON, SIRAL1, ANAPC4

Transcription factor: ZNF655 (zinc finger protein 655)
